Disease: Neuritis
Species: Homo sapiens
Database: DisGeNET, all sources
UMLS: C0027813
Class: Disease or Syndrome

Score below 0.1, mostly text-mined (32):
- AIF1 (allograft inflammatory factor 1)
- APP (amyloid beta precursor protein)
- IFNG (interferon gamma)
- BRI3 (brain protein I3)
- AQP4 (aquaporin 4)
- DST (dystonin)
- IL2RA (interleukin 2 receptor subunit alpha)
- CXCL8 (C-X-C motif chemokine ligand 8)
- IL9 (interleukin 9)
- IL10 (interleukin 10)
- ISG20 (interferon stimulated exonuclease gene 20)
- ITGAM (integrin subunit alpha M)
- MBP (myelin basic protein)
- MIF (macrophage migration inhibitory factor)
- NEO1 (neogenin 1)
- NGF (nerve growth factor)
- PMP2 (peripheral myelin protein 2)
- PMP22 (peripheral myelin protein 22)
- VIP (vasoactive intestinal peptide)
- ALKBH1 (alkB homolog 1, histone H2A dioxygenase)
- APLN (apelin)
- NTN1 (netrin 1)
- GAB2 (GRB2 associated binding protein 2)
- EIF1 (eukaryotic translation initiation factor 1)
- MCF2L2 (MCF.2 cell line derived transforming sequence-like 2)
- TARDBP (TAR DNA binding protein)
- SMUG1 (single-strand-selective monofunctional uracil-DNA glycosylase 1)
- IL23A (interleukin 23 subunit alpha)
- TREM1 (triggering receptor expressed on myeloid cells 1)
- SRR (serine racemase)
- TRIM69 (tripartite motif containing 69)
- TICAM1 (TIR domain containing adaptor molecule 1)
